# GOBP_5_PHOSPHORIBOSE_1_DIPHOSPHATE_METABOLIC_PROCESS

Organism: Mus musculus
Source: MSigDB 2026.2.Mm, GO biological process

5-phosphoribose 1-diphosphate metabolic process

Members (6):
- Prps1l3 (phosphoribosyl pyrophosphate synthetase 1-like 3)
- Prpsap1 (phosphoribosyl pyrophosphate synthetase-associated protein 1)
- Prps1 (phosphoribosyl pyrophosphate synthetase 1)
- Prpsap2 (phosphoribosyl pyrophosphate synthetase-associated protein 2)
- Pygl (liver glycogen phosphorylase)
- Prps2 (phosphoribosyl pyrophosphate synthetase 2)

Exact source: GO:0046391
